regulation of osteoblast differentiation (GO:0045667)
Mus musculus, miEAA, GO Annotations indirect mature

microRNAs (61):
mmu-miR-362-3p mmu-miR-211-5p mmu-miR-690 mmu-miR-709 mmu-miR-298-5p mmu-miR-466m-3p mmu-miR-5110 mmu-miR-425-5p mmu-miR-136-5p mmu-miR-362-5p mmu-miR-434-3p mmu-miR-34c-5p mmu-miR-1192 mmu-miR-27a-3p mmu-miR-129-5p mmu-miR-680 mmu-miR-669c-3p mmu-miR-200a-3p mmu-miR-30e-5p mmu-miR-466k mmu-miR-5101 mmu-miR-467g mmu-miR-466e-5p mmu-miR-466d-5p mmu-miR-3082-3p
mmu-miR-155-5p mmu-miR-466l-5p mmu-miR-466a-5p mmu-miR-9-5p mmu-miR-329-3p mmu-miR-669d-5p mmu-miR-7a-5p mmu-miR-338-3p mmu-miR-340-5p mmu-miR-15a-5p mmu-miR-495-3p mmu-miR-467f mmu-miR-466f-3p mmu-miR-205-5p mmu-miR-181a-5p mmu-miR-324-3p mmu-miR-1187 mmu-miR-466q mmu-miR-466o-3p mmu-miR-2861 mmu-miR-466p-5p mmu-miR-133a-3p mmu-miR-466i-5p mmu-miR-223-3p mmu-miR-23a-3p
mmu-miR-29b-1-5p mmu-miR-669f-3p mmu-miR-26a-5p mmu-miR-20a-5p mmu-miR-455-3p mmu-miR-203-5p mmu-miR-344-3p mmu-miR-143-5p mmu-miR-204-5p mmu-miR-134-5p mmu-miR-185-5p
